Organism: Homo sapiens
Source: Harmonizome dataset DisGeNET Gene-Disease Associations
Set type: disease
Association: gene-disease associations curated from genetic association studies
Measurement: genetic association by data aggregation from genome-wide association and other genetic association studies

Genes (132):
AGTR1, IGF1, RAB18, ESRP1, GNAI2, AGRP, EHMT1, AGT, ARRB1, CYP11B2, CTSB, NRAS, OGG1, PTPN3, NDRG2, GPR101, LEP, GIPR, SRL, CALCA, FGF2, GIP, NAMPT, GH1, REN,
GCG, E2F1, TRHR, ALPP, ARHGAP24, KL, TNFRSF11B, PDLIM3, ATRNL1, TXN, GPRC5C, RORC, CCL2, DGCR2, SST, MTR, AIP, FGF21, SSTR5, S100A1, ABCB6, SSTR2, GHRL, MKI67, MYC,
DPP4, RET, LGALS3, IGFBP3, ASRGL1, TWIST1, MEN1, GDNF, CHEK2, HSD11B1, CIB1, BAX, NPDC1, SLC20A1, PLAGL1, INS, TNFSF11, GHRHR, BRAF, VDR, SSTR1, FTO, POMC, POU1F1, GNAS,
AMH, SLPI, RENBP, CST3, GHRH, TP73, CRP, MMP2, ZHX2, GRK2, NCAM1, ZACN, CALR, SLC5A2, PPARG, SMS, IGSF1, MTHFR, RAF1, ACE, PRKACB, NAT10, CDKN2A, PTH, GPRC5D,
IGF1R, BRD2, GHR, CCL27, MIB1, TRH, UGT1A1, JAK2, TP53, LPL, SOST, UTS2, VEGFA, DMBT1, FLNA, EIF6, SOCS2, GLP1R, CISH, ZGLP1, CDKN1B, PTPN4, NPPB, PTPRF, PRL,
PRKAR1A, TRIM21, CA1, GSTP1, APOE, AHR, MTRR

Gene list: Acromegaly
A disease of metabolism that has_material_basis_in excessive growth hormone production which results_in enlargement located_in limb. (Human Disease Ontology, DOID_2449)
Link: https://www.disgenet.org/browser/0/1/0/C0001206
